Organism: Homo sapiens
Source: Gene Ontology annotations
Aspect: biological process
Further genes annotated only to more specific terms: 1068
Evidence codes: IBA biological aspect of ancestor; IDA direct assay; IEA electronic annotation; NAS non-traceable author statement; TAS traceable author statement

Genes annotated directly (53):
- COLEC12 (collectin subfamily member 12): involved in, TAS PMID:11162630
- INHBA (inhibin subunit beta A): involved in, TAS PMID:12456957
- KCNN4 (potassium calcium-activated channel subfamily N member 4): involved in, TAS PMID:9407042
- IL32 (interleukin 32): involved in, TAS PMID:1729377
- CD83 (CD83 molecule): involved in, TAS PMID:1378080; IEA
- FCGR2B (Fc gamma receptor IIb): involved in, TAS PMID:26683154
- MALT1 (MALT1 paracaspase): involved in, NAS PMID:10523859
- LILRA1 (leukocyte immunoglobulin like receptor A1): involved in, TAS PMID:9548455
- CST3 (cystatin C): involved in, IDA PMID:6203523
- CRISP3 (cysteine rich secretory protein 3): involved in, NAS PMID:12647793
- TIAL1 (TIA1 cytotoxic granule associated RNA binding protein like 1): involved in, TAS PMID:1326761
- SP140 (SP140 nuclear body protein): involved in, TAS PMID:8910577; IEA
- MPO (myeloperoxidase): involved in, TAS PMID:8621627
- NOD1 (nucleotide binding oligomerization domain containing 1): involved in, TAS PMID:15967716
- IL31RA (interleukin 31 receptor A): involved in, NAS PMID:11877449
- IL17RB (interleukin 17 receptor B): involved in, TAS PMID:10749887
- NLRP3 (NLR family pyrin domain containing 3): involved in, TAS PMID:15967716
- MX2 (MX dynamin like GTPase 2): involved in, TAS PMID:8798556
- LILRA2 (leukocyte immunoglobulin like receptor A2): involved in, TAS PMID:9548455
- SOCS6 (suppressor of cytokine signaling 6): involved in, TAS PMID:9344848
- TNIP1 (TNFAIP3 interacting protein 1): involved in, TAS PMID:9923610
- PSG3 (pregnancy specific beta-1-glycoprotein 3): involved in, TAS PMID:2341148; TAS PMID:3265688
- CXCL9 (C-X-C motif chemokine ligand 9): involved in, TAS PMID:2115167; IEA
- CAMLG (calcium modulating ligand): involved in, TAS PMID:7522304
- NOD2 (nucleotide binding oligomerization domain containing 2): involved in, TAS PMID:15967716
- LILRB3 (leukocyte immunoglobulin like receptor B3): involved in, TAS PMID:9382880
- INHBB (inhibin subunit beta B): involved in, TAS PMID:3122219
- ICOSLG (inducible T cell costimulator ligand): involved in, NAS PMID:11983910
- TAP2 (transporter 2, ATP binding cassette subfamily B member): involved in, NAS PMID:38805290
- FOXN1 (forkhead box N1): involved in, TAS PMID:7969402
- PTPRCAP (protein tyrosine phosphatase receptor type C associated protein): involved in, TAS PMID:7961877
- MICU1 (mitochondrial calcium uptake 1): involved in, TAS PMID:9806765
- P2RY11 (purinergic receptor P2Y11): involved in, TAS PMID:9405388
- ACKR1 (atypical chemokine receptor 1 (Duffy blood group)): involved in, NAS PMID:10570183
- HP (haptoglobin): involved in, TAS PMID:7036344
- OR2H2 (olfactory receptor family 2 subfamily H member 2): involved in, TAS PMID:7665158
- CX3CL1 (C-X3-C motif chemokine ligand 1): involved in, TAS PMID:12714508
- ACOD1 (aconitate decarboxylase 1): involved in, IDA PMID:23610393; IBA; IEA
- CD48 (CD48 molecule): involved in, TAS PMID:2828034
- MST1R (macrophage stimulating 1 receptor): involved in, TAS PMID:9045873
- MX1 (MX dynamin like GTPase 1): involved in, TAS PMID:2154602
- WAS (WASP actin nucleation promoting factor): involved in, TAS PMID:8069912; IEA
- TPSAB1 (tryptase alpha/beta 1): involved in, TAS PMID:2677049
- HLA-B (major histocompatibility complex, class I, B): involved in, TAS PMID:3011411
- CSF3R (colony stimulating factor 3 receptor): involved in, TAS PMID:7542747
- TAP1 (transporter 1, ATP binding cassette subfamily B member): involved in, NAS PMID:38805290
- GATA3 (GATA binding protein 3): involved in, TAS PMID:7592673
- LILRB5 (leukocyte immunoglobulin like receptor B5): involved in, TAS PMID:9548455
- CEBPE (CCAAT enhancer binding protein epsilon): involved in, TAS PMID:8661101
- CD84 (CD84 molecule): involved in, TAS PMID:9310491
- CLEC1B (C-type lectin domain family 1 member B): involved in, TAS PMID:10671229
- RNASE6 (ribonuclease A family member 6): involved in, TAS PMID:8836175
- CYSLTR1 (cysteinyl leukotriene receptor 1): involved in, TAS PMID:10391245

Genes annotated directly: involved in, IEA (65):
- CAMP (cathelicidin antimicrobial peptide)
- CD40 (CD40 molecule)
- CXCL1 (C-X-C motif chemokine ligand 1)
- CXCL10 (C-X-C motif chemokine ligand 10)
- CXCL11 (C-X-C motif chemokine ligand 11)
- CXCL12 (C-X-C motif chemokine ligand 12)
- CXCL13 (C-X-C motif chemokine ligand 13)
- CXCL2 (C-X-C motif chemokine ligand 2)
- CXCL3 (C-X-C motif chemokine ligand 3)
- CXCL5 (C-X-C motif chemokine ligand 5)
- CXCL6 (C-X-C motif chemokine ligand 6)
- CXCL8 (C-X-C motif chemokine ligand 8)
- DEFA1 (defensin alpha 1)
- DEFA3 (defensin alpha 3)
- DEFA4 (defensin alpha 4)
- DEFA5 (defensin alpha 5)
- DEFA6 (defensin alpha 6)
- DEFB1 (defensin beta 1)
- DEFB103A (defensin beta 103A)
- DEFB109D (defensin beta 109D (gene/pseudogene))
- DEFB130A (defensin beta 130A)
- DEFB130B (defensin beta 130B)
- DEFB4A (defensin beta 4A)
- FADD (Fas associated via death domain)
- HCK (HCK proto-oncogene, Src family tyrosine kinase)
- IFNA1 (interferon alpha 1)
- IFNA10 (interferon alpha 10)
- IFNA13 (interferon alpha 13)
- IFNA14 (interferon alpha 14)
- IFNA16 (interferon alpha 16)
- IFNA17 (interferon alpha 17)
- IFNA2 (interferon alpha 2)
- IFNA21 (interferon alpha 21)
- IFNA4 (interferon alpha 4)
- IFNA5 (interferon alpha 5)
- IFNA6 (interferon alpha 6)
- IFNA7 (interferon alpha 7)
- IFNA8 (interferon alpha 8)
- IFNB1 (interferon beta 1)
- IFNE (interferon epsilon)
- IFNGR1 (interferon gamma receptor 1)
- IFNK (interferon kappa)
- IFNW1 (interferon omega 1)
- IGHE (immunoglobulin heavy constant epsilon)
- IGHM (immunoglobulin heavy constant mu)
- IL36R (interleukin 36 receptor)
- KLRK1 (killer cell lectin like receptor K1)
- LYN (LYN proto-oncogene, Src family tyrosine kinase)
- MFHAS1 (multifunctional ROCO family signaling regulator 1)
- OAS1 (2'-5'-oligoadenylate synthetase 1)
- OAS2 (2'-5'-oligoadenylate synthetase 2)
- OAS3 (2'-5'-oligoadenylate synthetase 3)
- OASL (2'-5'-oligoadenylate synthetase like)
- PF4 (platelet factor 4)
- PF4V1 (platelet factor 4 variant 1)
- PPBP (pro-platelet basic protein)
- PRF1 (perforin 1)
- PYDC1 (pyrin domain containing 1)
- SP100 (SP100 nuclear body protein)
- SP140L (SP140 like nuclear body protein)
- TBK1 (TANK binding kinase 1)
- TLR7 (toll like receptor 7)
- TLR8 (toll like receptor 8)
- TLR9 (toll like receptor 9)
- TYROBP (transmembrane immune signaling adaptor TYROBP)

Genes annotated directly: involved in, IBA (15):
CYBB, NOX3, NOX1, DUOX1, STAT2, STAT5A, STAT4, STAT3, STAT5B, NOX4, STAT6, NOX5, STAT1, DUOX2, SSC5D

Complexes and other annotated entities (1):
- TAP antigen peptide transporter complex: involved in, NAS PMID:38805290

GO term: defense response
Reactions, triggered in response to the presence of a foreign body or the occurrence of an injury, which result in restriction of damage to the organism attacked or prevention/recovery from the infection caused by the attack.
Identifier: GO:0006952
Synonyms: defence response; physiological defense response
Parent terms: is a response to stress
Child terms with annotated genes: behavioral defense response (8); defense response to nematode (1); defense response to tumor cell (12); respiratory burst involved in defense response (5); inflammatory response (406); cellular defense response (49); defense response to bacterium (281); defense response to fungus (51); defense response to virus (227); defense response to other organism (698)
